Set: siderosis
Species: Homo sapiens
Database: Harmonizome dataset DISEASES Text-mining Gene-Disease Association Evidence Scores
Set type: disease
Association: gene-disease associations from automated text-mining of biomedical literature
Measurement: association by text-mining

Genes (51):
- FTH1 (ferritin heavy chain 1)
- FTL (ferritin light chain)
- TF (transferrin)
- HFE (homeostatic iron regulator)
- UROD (uroporphyrinogen decarboxylase)
- SEC23B (SEC23 homolog B, COPII component)
- CYBRD1 (cytochrome b reductase 1)
- HAMP (hepcidin antimicrobial peptide)
- NT5C3A (5'-nucleotidase, cytosolic IIIA)
- ACO1 (aconitase 1)
- TFRC (transferrin receptor)
- HEPH (hephaestin)
- HJV (hemojuvelin BMP co-receptor)
- SLC39A14 (solute carrier family 39 member 14)
- SLC40A1 (solute carrier family 40 member 1)
- UROS (uroporphyrinogen III synthase)
- CDIPT (CDP-diacylglycerol--inositol 3-phosphatidyltransferase)
- WRNIP1 (WRN helicase interacting protein 1)
- CP (ceruloplasmin)
- IGLV5-48 (immunoglobulin lambda variable 5-48 (non-functional))
- ISCU (iron-sulfur cluster assembly enzyme)
- TFR2 (transferrin receptor 2)
- DLAT (dihydrolipoamide S-acetyltransferase)
- DGUOK (deoxyguanosine kinase)
- PDIA3 (protein disulfide isomerase family A member 3)
- CCL15 (C-C motif chemokine ligand 15)
- TTR (transthyretin)
- NAA10 (N-alpha-acetyltransferase 10, NatA catalytic subunit)
- CPOX (coproporphyrinogen oxidase)
- GGT1 (gamma-glutamyltransferase 1)
- KRT37 (keratin 37)
- ALAS1 (5'-aminolevulinate synthase 1)
- TARS1 (threonyl-tRNA synthetase 1)
- ALPG (alkaline phosphatase, germ cell)
- ALPP (alkaline phosphatase, placental)
- ALPL (alkaline phosphatase, biomineralization associated)
- ALAS2 (5'-aminolevulinate synthase 2)
- IGF1 (insulin like growth factor 1)
- MIR210 (microRNA 210)
- ATP7A (ATPase copper transporting alpha)
- TNFRSF11A (TNF receptor superfamily member 11a)
- KNTC1 (kinetochore associated 1)
- CRLF1 (cytokine receptor like factor 1)
- SLC11A2 (solute carrier family 11 member 2)
- PIGA (phosphatidylinositol glycan anchor biosynthesis class A)
- SOD2 (superoxide dismutase 2)
- SLC4A1 (solute carrier family 4 member 1 (Diego blood group))
- PTCH1 (patched 1)
- CA8 (carbonic anhydrase 8 (inactive))
- CSTB (cystatin B)
- EPB41 (erythrocyte membrane protein band 4.1)
